DNA synthesis involved in mitochondrial DNA replication
Drosophila melanogaster, Gene Ontology annotations

Any DNA biosynthetic process that is involved in mitochondrial DNA replication.

Identifier: GO:0110166
Synonyms: DNA biosynthetic process involved in mitochondrial DNA replication
Parent terms: is a mitochondrial DNA metabolic process; is a DNA synthesis involved in DNA replication; part of mitochondrial DNA replication
Aspect: biological process
Evidence codes: IMP mutant phenotype

Genes annotated directly (1):
- PolrMT (RNA polymerase mitochondrial): involved in, IMP PMID:35449456
